microRNA set: TAL1
Species: Homo sapiens
Database: miEAA, miRTarBase mature

microRNAs (22):
- hsa-miR-1225-3p
- hsa-miR-1233-3p
- hsa-miR-223-3p
- hsa-miR-3121-3p
- hsa-miR-320a-3p
- hsa-miR-320b
- hsa-miR-320c
- hsa-miR-320d
- hsa-miR-340-3p
- hsa-miR-342-3p
- hsa-miR-377-3p
- hsa-miR-3922-5p
- hsa-miR-4429
- hsa-miR-4719
- hsa-miR-4780
- hsa-miR-561-5p
- hsa-miR-577
- hsa-miR-6807-5p
- hsa-miR-6827-3p
- hsa-miR-6895-3p
- hsa-miR-8485
- hsa-miR-9-5p
